Parkinson's disease 2
Homo sapiens, Alliance of Genome Resources disease annotations

An early-onset Parkinson's disease that has material basis in mutation in the PRKN gene, which encodes parkin RBR E3 ubiquitin protein ligase, on chromosome 6q25.2-q27.

Identifier: DOID:0060368
Synonyms: autosomal recessive juvenile Parkinson's disease 2; autosomal recessive juvenile Parkinson disease 2; autosomal recessive Parkinson disease, early onset; early onset Parkinsonism with diurnal fluctuation; PARK2; PARK2-related disorders
Parent terms: is a autosomal recessive disease; is a early-onset Parkinson's disease; is a mitochondrial Parkinson's disease
Evidence codes: IAGP association of genotype and phenotype; IEA electronic annotation

Associated genes (2):
- MUL1 (mitochondrial E3 ubiquitin protein ligase 1): implicated via orthology, IEA based on Mul1 (Dme)
- PRKN (parkin RBR E3 ubiquitin protein ligase): implicated via orthology, IEA based on Prkn (Mmu), park (Dme) | implicated, IAGP
